Organism: Homo sapiens
Source: Enrichr library Rummagene signatures
Set type: gene sets mined from supplementary tables of open-access papers
Resource: https://rummagene.com/

Labelled up (601):
HLA-DRA GINS2 SPATA31E1 APOD RFX5 GBA1 ITPR3 LIF ANGPTL2 TNFRSF1A HLA-DMA SCCPDH ANAPC13 SNCA LONRF1 TMEM138 FBXO7 NLGN1 COL8A1 CEACAM6 PTPN12 IL1A BCAN PLAT SPRR2F
SPATA31A6 PHACTR1 TF GALM OCA2 COL13A1 AKAP12 SMAGP CCN2 KRT81 GAS7 CES1P1 SPOCD1 RHOC SH2B3 CAVIN3 ALDH1A3 GPR143 ITPRID2 RAB38 CADM4 SLC2A1 SLC25A42 NOX4 MAP2
GBP1 LTBP3 DYNLT3 ACSL4 NR4A2 MT2A TRIM63 BTG1 ERO1B SLC25A15 CSRNP1 SPRY4 IGFBP5 COTL1 FAM174B KLHL29 CAVIN1 ATRN ITGA4 NPAS1 VGLL4 PRDM7 GBE1 BHLHE40 AXL
ATP6V0B FRMD4A RARA NBL1 CSRP1 GCNT2 STARD13 UCN2 MGST1 CXCL3 CBX6 LYST HLA-DRB1 SPINK1 P4HA1 SLC45A2 BICD1 ARMCX2 CYSTM1 LAMB3 MMP16 LSM10 CASP9 EYA1 SDC2
FTH1 GBP3 PLXNB3 DLX5 RNF150 TFAP2C G6PD CTSG PLCB1 FAT1 SERPINH1 TGDS ART3 SPATA31A7 PMEPA1 NECTIN3 ADRB2 RLBP1 ZYX PCMTD2 SLC25A24 CSF2RA PLAUR UPP1 ROCK2
HHAT HACL1 INKA1 METTL9 PSEN2 PDLIM7 COL4A1 DAG1 PINK1 SLC1A4 NLGN2 SLC16A10 S100A13 CAPN5 DENND2D SNRPB2 YPEL2 SPATA31C1 SLC38A6 CEACAM7 S100A1 CTSK USE1 ID1 GYPC
TTC3 LEF1 SAT1 ALDH3A2 SNAI2 PI15 RAB32 TIMP1 TRIB1 CDK2 HLA-DRB3 CDKN1C NAB1 DYNC1I1 COASY LAD1 TBX3 CEACAM1 S100A6 CTDSPL2 CDH2 PRR5 BCL6 FOXD2 SPOCK1
SLC16A3 ACOT7 SDHAF3 SVIL CPN1 BOLA2 NFKB1 RFTN2 FOSB ERCC1 B4GALT6 RNLS SLC44A2 MATN2 NTM ANGPTL7 POLR3G RDH8 MAP4K5 PPFIBP2 NFE2 INF2 ULK1 ANXA1 SLC39A11
RAB7B TDRD3 CEACAM5 PLOD1 LAMA4 TUBB2B SEMA3A DUSP6 TGFBI SPATS1 MACIR FNTB BLVRA TNFRSF19 TSC22D1 HDDC3 RASGRP3 SUB1 SRRM2 SPATA31C2 OLFML3 PCBP4 STEAP1B RAB27A MARCKSL1
S100A3 BRSK1 UBL3 MMP9 STEAP1 STK32A SLC16A4 PHLDB1 CCNA2 PSG7 SHC4 SYNC CRIP2 MAP1B SRGN PDE7B FSTL5 DEXI TTYH2 CEMIP2 TNS3 OLFML2A TRIM51 MICOS10-NBL1 WLS
DCAF6 SPATA31A3 MYADM CPEB1 HRK CMTM5 GTF2F2 RPS6KA5 CDH1 ITM2B SMYD3 GLIPR1 ITPKB TRIM49C MITF ADGRG6 FMN2 TRIM49D1 SRPX2 SHC1 NTAQ1 SHROOM2 PLPP3 MPZ RPP25
MAMDC2 MLPH TNFAIP6 TRIM64 HES1 KAT2B PSG1 GDF15 ITGB5 TRIM9 STOM PLSCR1 RGS12 ADARB1 TMEM45A CLIC4 CTDSP2 CDH19 POLR2A KRT80 GLB1L3 TSPAN13 NOAZFP AURKB FGFRL1
NIPAL3 TRIM43 SERPINB8 ZP1 TFAP2A FXYD3 EHBP1 ENC1 IDH1 MLANA HNMT AHNAK2 FCRLA SH3PXD2A SLC2A3 MAD2L1 PLEKHA4 ANKRD9 DLX1 SLC2A14 SPRR2E SKP2 DBN1 FRMD8 XPO5
PSG4 FXYD6 FAM3C SSBP2 CD74 CDK5R1 ACP5 EI24 ZNF827 CHD4 DDIT4L TRIM77 UGT8 PC ZCCHC24 CDH7 RTN4R PRSS23 PPP2R2B PXYLP1 SPRR2G DCBLD2 RGS20 TIPARP SYNM
YIPF3 PTPN13 IRS2 CTDSPL TFF3 AHR CEACAM4 HACD1 PPARGC1A EBF1 ANGPTL4 SPRED1 SEMA6A DIPK1B SLC26A2 HOXD1 TM4SF19 PSG6 SLC38A2 TPM2 HLA-DRB4 TRIM49B SPACA3 RHOJ ATP1B1
RRAGD VEGFB SERPINB6 ZMIZ1 SH3D19 MAGED1 ADD3 TRIM49 CXCL2 SLC15A4 SHISA2 SLAIN1 TIGD2 STX7 SPRY2 CD68 TGFBR2 PLP1 SOX4 SCARB1 IFITM1 SNX8 TRIM43B RAB3IL1 TIMP3
CYB561A3 ALCAM DDA1 HLA-DMB PPP1R14C SPRR2A ITGA3 IRF2BPL PSG8 SLC35F1 EPHA3 LYSET BHLHE41 JUN TENT5A CDCA7 TGM2 TNFRSF14 TBXAS1 TRIM49D2 ANKS1A SERTAD1 ITGB3 TANC1 DDIT4
IFITM3 TRIM64B CTLA4 P4HA2 ERBB3 NBEA CDC42EP5 ITGAV MT1X CDS2 PLK2 HAUS8 SPATA31A1 IQGAP2 NKIRAS1 FRMD6 KLF11 SPC24 MLLT11 RFLNB SEMA3C CLASP1 MXD4 HIBCH FRMD8P1
ARNT2 TNIK FAXC MME RHOB SLCO2B1 KLHL24 SLAMF9 COL5A2 SLC19A3 FAHD1 SETDB2 CASP1 LAMB1 CHURC1-FNTB RTN4 RENBP COL11A1 SESN3 KDM5B PMP2 EGR1 ZFYVE16 TEX30 MIA
MVP ALDH1B1 ASAH1 NARS2 CDC25A SLC20A1 TRAK2 PRKCB TFPI2 ITIH6 COG5 ABHD6 EGR3 MRPS6 HES6 TNFRSF21 PSG3 VCL PAM RECK AMDHD2 MZF1 GBP2 CUEDC1 CEBPD
PPP1R18 MFSD12 PRDM9 RNF103 HEBP1 CHCHD6 LOXL3 GNPTAB C1QTNF1 RXRG SNTB1 DUSP5 TNFAIP3 CES1 CDKN1A LRATD2 FSCN1 SLC2A10 GSTO1 TGFA NAP1L5 IER3 SIRPA RHBDF1 CPOX
SLC5A3 PCDH7 SEMA3B SH3BP4 CDKN3 NOTCH1 TBC1D7 CABLES1 CXXC5 SERPIND1 CLIP3 PFKFB4 GNG2 SERPINA5 ERI1 TRIM51G SEZ6L2 SIPA1L2 SERINC3 SLC12A2 GLDC FHDC1 EBP SPRR2D LAMC1
ZFP36L1 NT5DC3 SEMA6B FXYD6P3 NRP1 EFNB2 SPATA31A5 TRIP12 APOLD1 MUC1 HPDL TSPAN10 NOPCHAP1 HOXC8 GUCD1 MOSMO S100A4 NDRG1 ABHD2 RTKN STARD10 PSG9 WWTR1 CEACAM3 NCSTN
CDK19 SASH1 HLA-DRB5 PPARG TMEM267 FLRT3 HBP1 TAFA3 BOLA2B TRIM64C GLMP CPA2 MRPL44 SIDT2 SLC18A1 ADAM19 CXCL1 MOXD1 SPRR2B GPR137B IL1B CSPG4 P2RX6 BNC2 ETFB
CLEC2D

Gene set: PMC5589904-41598 2017 11366 MOESM2 ESM.xls-MM649 shMITF UP AND DOWN-Symbol
Study: PMC5589904
